Organism: Homo sapiens
Source: KEA3, Cheng.KSIN library
Content: kinase-substrate interactions compiled by Cheng and colleagues

Substrates (8):
CTTN, SRXN1, GSK3B, MED28, STUB1, DOK1, PRKAR1A, CAT

Kinase: MAP4K5 (mitogen-activated protein kinase kinase kinase kinase 5)
